# dUTP metabolic process

Organism: Candidozyma auris
Source: Gene Ontology annotations
Aspect: biological process
Evidence codes: IEA electronic annotation

The chemical reactions and pathways involving dUTP, deoxyuridine (5'-)triphosphate.

Genes annotated directly (1):
- CJI97_002211: acts upstream of or within, IEA

Identifier: GO:0046080
Synonyms: dUTP metabolism
Parent terms: is a deoxyribonucleoside triphosphate metabolic process; is a pyrimidine deoxyribonucleoside triphosphate metabolic process; is a pyrimidine deoxyribonucleotide metabolic process
